Organism: Homo sapiens
Source: Harmonizome dataset GO Biological Process Annotations 2025
Set type: biological process
Association: gene-biological process associations from curated gene annotations
Measurement: association by literature curation

Genes (13):
FGR, ITGAM, KLRC2, CD177, LAMP1, STX4, F2RL1, GAB2, SPHK2, ITGB2, AP1G1, CD160, HLA-F

Set: positive regulation of leukocyte degranulation
Any process that activates or increases the frequency, rate or extent of leukocyte degranulation. (Gene Ontology, GO_0043302)
Link: http://amigo.geneontology.org/amigo/term/GO:0043302
